# PMC11012756__F5

Organism: Homo sapiens
Source: Harmonizome dataset PFOCR Pathway Figure Associations 2024
Set type: pathway
Association: protein-pathway associations extracted from figures in published literature
Measurement: association by literature curation

Therapeutic Advances and Challenges for the Management of HPV-Associated Oropharyngeal Cancer (Pathway Figure Optical Character Recognition, )

Genes (12):
- AURKA (aurora kinase A)
- BRAF (B-Raf proto-oncogene, serine/threonine kinase)
- CDK4 (cyclin dependent kinase 4)
- CTNNB1 (catenin beta 1)
- FAT1 (FAT atypical cadherin 1)
- FBXW7 (F-box and WD repeat domain containing 7)
- MDM2 (MDM2 proto-oncogene)
- MTOR (mechanistic target of rapamycin kinase)
- PIN1 (peptidylprolyl cis/trans isomerase, NIMA-interacting 1)
- PLK1 (polo like kinase 1)
- PTEN (phosphatase and tensin homolog)
- WEE1 (WEE1 G2 checkpoint kinase)

Study: PMC11012756
Link: https://pfocr.wikipathways.org/figures/PMC11012756__F5.html
